Monocyte, Molar
Homo sapiens, CellMarker 2.0

Cell Ontology: CL:0000576
Papers: A single-cell interactome of human tooth germ from growing third molar elucidates signaling networks regulating dental development. Cell & bioscience 2021 (PMID 34600587)
Tissue: Molar
Condition: normal

Marker genes (1):
- FCN1 (ficolin 1): experiment (PMID 34600587)
